# TBP-class protein binding

Organism: Candida parapsilosis CDC317
Source: Gene Ontology annotations
Aspect: molecular function
Evidence codes: IEA electronic annotation

Binding to a member of the class of TATA-binding proteins (TBP), including any of the TBP-related factors (TRFs).

Genes annotated directly (1):
- SUA71 (transcription factor TFIIB): enables, IEA

Identifier: GO:0017025
Parent terms: is a general transcription initiation factor binding
